UBC13-MMS2 complex
Drosophila melanogaster, Gene Ontology annotations

A heterodimeric ubiquitin conjugating enzyme complex that catalyzes assembly of K63-linked polyubiquitin chains. In Saccharomyces cerevisiae, the complex comprises Ubc13p and Mms2p; in human it comprises UBE2N and UBE2V1/UBE2V2; and in plants UBC35/UBC36 and UEV1A/UEV1B/UEV1C/UEV1D-4.

Identifier: GO:0031372
Synonyms: BEN-UEV1A complex
Parent terms: is a ubiquitin conjugating enzyme complex
Aspect: cellular component
Evidence codes: IDA direct assay; IEA electronic annotation

Genes annotated directly (3):
- ben (bendless): part of, IDA PMID:19141674; IEA
- CG3473 (uncharacterized protein): part of, IEA
- Uev1A (Ubiquitin-conjugating enzyme variant 1A): part of, IDA PMID:19141674
